# normal pressure hydrocephalus

Organism: Homo sapiens
Source: Rat Genome Database disease ontology annotations
Evidence codes: EXP inferred from experiment; IAGP association of genotype and phenotype; ISS sequence or structural similarity

A communicating hydrocephalus characterized by normal cerebrospinal fluid pressure, gait instability, cognitive decline, and impaired bladder control. Onset is usually in late adulthood.

Genes annotated directly (4):
- CFAP43 (cilia and flagella associated protein 43): EXP from CTD; IAGP from ClinVar; IAGP from ClinVar PMID:25741868; 1 more
- PMPCA (peptidase, mitochondrial processing subunit alpha): IAGP from ClinVar
- CWH43 (cell wall biogenesis 43 C-terminal homolog): ISS from MouseDO
- AK9 (adenylate kinase 9): ISS from MouseDO

Identifier: DOID:1572
Synonyms: Hakim's syndrome; Hakim syndrome; low pressure hydrocephalus; NPH; NPH (normal pressure hydrocephalus)
Parent terms: is a hydrocephalus; is a communicating hydrocephalus
Child terms with annotated genes: normal pressure hydrocephalus 1 (1)
